# histone H3K27me3 reader activity

Organism: Canis lupus familiaris
Source: Gene Ontology annotations
Aspect: molecular function
Evidence codes: IBA biological aspect of ancestor; IEA electronic annotation

A histone reader that recognizes a histone H3 trimethylated at lysine 27.

Genes annotated directly (6):
- TAF7 (TATA-box binding protein associated factor 7): contributes to, IEA
- CHD5 (chromodomain helicase DNA binding protein 5): enables, IEA
- CBX4 (chromobox 4): enables, IEA
- CDYL (chromodomain Y like): enables, IBA
- HDGFL2 (HDGF like 2): enables, IBA; IEA
- CBX8 (chromobox 8): enables, IEA

Identifier: GO:0061628
Parent terms: is a histone H3 reader activity
